# NADH dehydrogenase complex assembly (GO:0010257)

Organism: Drosophila melanogaster
Source: FlyEnrichr library GO Biological Process 2018
Set type: genes annotated to a Gene Ontology biological process

Genes (14):
CG17726 l(2)37Bb bsf ND-20L sicily ND-B12 CIA30 ND-20 ND-23 CG3270 Nubpl CG5569 ND-18 CG7382
